Transcription factor: Gabpa (GA repeat binding protein, alpha) (part 2 of 2)
Species: Mus musculus
Database: TFLink, small- and large-scale evidence

Targets, continued:
Zfp513, Decr1, Pard6b, Safb, Hccs, Cul2, Agtpbp1, Afg1l, Fundc2, Plekhm3, Cgrrf1, Ap1m1, Icmt, Nomo1, Mrpl3, Tspan4, Kif18a, Anapc4, Poc1b, Mgat2, Ccdc50, Rpl38, Arhgdia, BC025920, Cks1b,
Cnot10, Wdr55, Tom1l2, Vars1, Uba5, Vpreb1a, Nars2, Uxs1, Tmem71, Zfp846, U2surp, Dlx4, Cops7a, Ccdc17, Ube2n, Ptgr2, Polh, Lamtor3, Lmbr1l, Pdp2, Card6, Ccdc85b, Tomm20, Capn2, Ubald2,
Wdr76, Usp19, Aig1, Ubxn1, CN725425, Ankle2, Oip5, Gpkow, Hikeshi, Trem3, Hemk1, Abl2, Mtfr1l, Mrpl53, Iars2, Dtx2, Nolc1, Senp3, Bsdc1, Depdc5, Cap1, Ap4m1, Katnip, Aqr, Hgs,
Traf7, Srsf5, Stkld1, H2ac6, Zfp866, Cnppd1, Gm3604, Scp2, Rab9, Hyal3, Pak1ip1, Kbtbd7, Rrs1, Lsm1, Tti2, Bud23, Tmc6, Slco4a1, Prdx5, Capn15, Gm44503, Traip, Tbck, Slc25a16, Aida,
Lztfl1, Hnrnph3, Hgd, Nfs1, Kbtbd8, Usp4, Ddx52, Polg, Cdca5, Sir2l1, Gtpbp2, Sdhaf2, Ssc4d, Polr1b, Gpr107, Brix1, Rsl24d1, Abt1, Ttc5, Mrpl37, Plaa, Oard1, Zbtb26, Snx14, Srrm2,
Ccdc126, Safb2, Ndel1, Adrm1, G6pdx, Polr1c, Ccnf, Csgalnact2, Dimt1, Hook2, Snx3, Rbm19, Dctd, Smg9, Soat1, Pla2g2c, Ube2e1, Eif2d, Mtpn, Spart, Adipor1, Arhgef1, Morf4l2, G2e3, Cenpw,
Wdr43, Tmem35b, Lrrc49, Ywhaq, Zdhhc18, Vps52, Serpinb6a, Plcd3, Sf3b2, Sec62, Prkag1, Rab8b, Wdr70, Miga1, Qtrt2, Got2, B4galt7, Crtc2, Cep57l1, Chd9, Scg3, Ing5, Psma1, Ccdc171, Acvr2a,
Mex3c, Cutc, Mipol1, Wdr73, Coa3, Rgl2, Gatb, Dpm3, Unc13a, Arap1, Plekhj1, Kdm5b, Cpt2, Zfp1003, Tmem129, Rad18, Cnot8, Eprs1, Ybx1, Rack1, Bod1l, Atp5f1b, Slc7a6os, Arl4c, Mnat1,
Vps45, Wnt6, H2-T10, Mrpl16, Nfrkb, Acd, Fbl, Tmem229b, Dusp13, Ago2, Nipa2, Dpm2, Mettl25b, Anapc10, Arl8a, Zfp758, Slco2b1, Acox3, Gnl3, Foxj3, Prpf31, Slc39a13, Zfp85, Cnrip1, Bbip1,
Atf7, Ndufab1, Api5, Ylpm1, Lrp11, Zcrb1, Plscr3, Alkbh4, Gnpnat1, Med6, Tmed10, Dcakd, Nrp1, Clcn3, Gm42878, Snrpc, Rnf146, Glra1, Luc7l, Vps29, Taf10, Itm2b, Pigu, Rab40c, Acbd4,
Dscc1, Dlec1, Wdpcp, Qser1, Timm22, Rhno1, Golm1, Cwf19l2, Mrpl9, Mogs, Akt1s1, Zfp69, Klhl24, Mocs3, Trmt10b, Cdc50a, Fbh1, Tagap, Ccdc14, Atf6b, Trim14, Aldh3a2, Dus3l, 2810021J22Rik, Nat14,
Gnai3, Zfp937, Cdc42se1, Dock1, Rhbdd1, Zfp119b, Max, Ino80, Rtl6, Hdhd5, Ap2b1, Arih2, Thap4, Rabepk, Med10, Kif14, Zfp770, Nit1, Pak2, Ndufb2, Ankib1, Ap3s2, Aox1, Dhx38, Fdxacb1,
Bspry, Exosc1, Il16, Uckl1, Ube2l3, Pgap2, Wdr3, St6galnac6, Rnf139, Zfp87, Rbmxl2, Glmp, Hdac8, Mettl17, Gm5447, Tmem33, Naa11, Dmac1, Slc35c1, Cln8, Maip1, Smc1a, Spop, Pik3c3, Rap1b,
Eme2, Mfsd11, Ssbp1, Thap1, Sars1, Tax1bp1, Polr2h, Znfx1, Emc10, Usp30, Hk1, Xpnpep3, Atf5, Bag5, Med31, Fbf1, Nop56, Krit1, Elf2, Etfbkmt, Heatr5b, 4930558K02Rik, Psmd3, G3bp1, Spidr,
Nadk, Avl9, Tsga10, Map2k1, Sass6, Pcsk7, Rnase12, Slc11a1, Xrcc5, Slmap, Dusp3, Mybl2, Rngtt, Sft2d1, Swt1, Ino80c, Ro60, Spata6, Gm10382, Nifk, Faf1, Nusap1, Shoc2, Tnfrsf9, Socs7,
Crebzf, Alox15, Spr, Scfd2, Ppp2r1a, Tpgs2, Nek1, Rad9b, Pdpr, Mtnd1, Slc25a53, Slc31a2, Txn2, Bcl2l1, Tfeb, Luc7l3, Gpx1, Togaram1, Cul4b, Tmem222, Rxra, Tatdn3, Tnnt1, Spag7, Rab5if,
C1qbp, Mob1b, Lysmd4, Cactin, Zfp457, Shcbp1, Mtnd5, Haus4, Commd2, Oxa1l, Tmem218, Exosc3, Fam227b, Cd33, Usp45, Cdk2ap2, 4933424G06Rik, Snapc2, Gm21974, Tango2, Orc5, Rrn3, Tmem70, Dmtf1, Hes2,
Atl1, Ghdc, Coa4, Med14, Nfkbiz, Rtca, Prpf6, Tmem9b, Cwc22, Tatdn1, Poll, Cox15, Msl2, Hars2, Uqcc1, Aplp2, Gtsf1, Armc1, Nemp2, Mitf, Mark3, Kdm4b, Sympk, Ell, Abcb9,
Zfp277, Zw10, Dph3, Stk3, Nsun2, Xndc1, Bap1, Rabggta, Kif13b, Reep3, Tfg, Sec22b, Dph2, Rbm6, Rpl39, Csrp1, Slc22a15, Rbl2, Rnft1, Ldb1, Gm2174, Calcoco1, Ppfia3, Vps37a, Patj,
Atp5f1e, Nudt18, Hc, Mapk9, Wdr12, Spcs1, Vps28, Erlin2, Trappc3, Eif3j1, Gale, Khdc4, Nudt16, Fggy, C2cd5, Dnaaf4, Gabpb1, Rps27a, Ccdc124, Npm1, Ccng1, Tmcc3, Sap30l, Ak6, Cntrl,
Eng, Dnajc10, Kat6b, Snrnp40, Cep44, Rnf40, Pfdn5, Pgs1, Tada1, Zc3h15, Rps7, Lpp, Susd1, Cmtm6, Ppm1l, Fbxo32, Lfng, Abcd1, Vps41, Faap20, Ppp4r3b, Itgav, Pars2, Plin3, Zfp398,
Supt16, Haus8, Adam10, Tmx4, Foxo4, Mettl6, Pex12, H1f3, Tox4, Zfp473, Ift20, Lamtor4, Tarbp2, Guf1, Trappc12, Tmx3, Bad, Snapc3, Atp7a, Ablim2, Mlycd, Trnau1ap, Exoc2, Fam199x, Srrm1,
Zbtb2, Dph7, Mrpl49, Commd9, Npm3, H2-D1, Lmf1, Hdgf, Rfxank, Mecr, Rab32, Calcrl, Rpp21, Gins3, Bdnf, Cul4a, Sirt7, Ero1a, Ndufs1, Zfp579, Bbs1, Prune2, Tollip, C2cd2, Gpatch2,
Pmaip1, Cic, Sf3b1, Tigd2, Emc2, Zbed6, Rcc1l, Yae1d1, Samtor, Kbtbd4, Cep120, Psmd6, Slc30a6, Gnpda2, Nr1h3, Klf7, Homer1, Atp13a1, Klhl20, Urb2, Ppp1r37, Tbpl1, Fbxl6, Elk3, Odad3,
Trappc6a, Zfp266, Mrps7, Ptpn12, Acot8, Emc3, Adnp, Abcd3, Tbc1d32, Tmem41b, Pmel, Mrpl2, Eif1, Tubb4b, Pip5k1c, Dsn1, Adprs, 9430015G10Rik, Psmc2, Hsp90b1, Ppp2r5b, Polg2, Cops3, Rpusd4, Tmppe,
Cbarp, Cox10, Foxd2, Dhx33, Kif20a, Tab1, Spaca6, Saxo2, Park7, Nup155, Ncor2, Ring1, Srp9, Cnbp, Usp20, Krt86, Cfap52, Zfp764l1, Spata33, Dcph1, Nppb, Rabl6, Med11, Eps15l1, Nob1,
Atpaf2, Tmem160, Tiparp, Hcst, Ccnl1, Cnga3, Topbp1, Npl, Piga, Cfap184, Gnl1, Itpkc, Uhrf1, Crlf2, Arfgef1, Nfam1, Pced1a, Utp6, Flot1, Slain1, Pop4, Mcrip1, Gsta5, Ran, Csnk1g1,
H6pd, Pnpt1, Pdp1, Ap1g1, Lrr1, Cct5, Zfp747l1, Josd2, Abhd10, Ciapin1, Slc35a1, Fancd2, Keap1, Mindy3, Necap1, Itm2c, Gpr158, Ddx24, Cbfb, Sgpl1, Slc39a6, Rabgef1, Pramel12, Vps51, Chchd5,
Ireb2, Tusc3, Pycr2, Kiaa0895, Prpf4b, Plod1, Pigt, Trmt112, Hnrnpul1, Taf11, Naa60, Ano6, Nop10, Fam53c, Tlnrd1, Golgb1, Acbd3, Naa10, Senp7, Zfp971, Mesd, Rsbn1, Ebi3, Rce1, Abl1,
Arpc5l, Dcaf7, Pts, Aacs, Ndufs3, Larp1, F8, Ubl7, Psmd12, Ganc, Zmym1, Adar, Il21r, Klhl28, Zscan22, Trmt1l, Trim23, Slc12a6, Zfp420, Usp48, Ddt, Mroh8, Tbcel, Asb1, Det1,
Spin2c, Bard1, Amotl1, Tnfsf9, Spata17, Cldnd1, Fignl1, Itprid2, Eif4ebp1, Tomm40l, Zfp276, Adcy3, Srfbp1, Nabp2, Eif3i, Prcp, Chkb, Dhx29, Lmf2, Selenos, Usp24, Ncstn, Ski, Socs4, Zfp41,
Birc5, Mcm7, Plod3, Ttc39c, Ubac1, Scamp3, Mrps28, Brme1, Zbtb24, Rpn2, Zfp759, Chia1, Gpam, Mob1a, Dnajc13, Dock10, Csnk1g3, Tex2, Rad21, Dusp18, Rpl21, Eri3, Ndufb6, Mindy2, Ccdc61,
Kdm3b, Crlf3, Nup35, Pmm1, Parp3, Slc15a4, Bicdl1, Mettl28, Pdss2, Cpsf6, Nbr1, Dnajc6, Iqch, Ngdn, Mob2, Hacd2, Anapc13, Gm14326, Ube2f, Dnajc19, Zfp977, Ccdc6, Gtse1, Mt-Cyb, Cfap57,
Slc12a2, Gspt1, Gtf3c2, Chac2, Smim30, Spata31e2, Rmnd1, Mrps15, Plrg1, Ormdl3, Abitram, Zfp672, Gabarapl2, Lss, Slc4a2, Sco1, Cfap298, Cops6, Mettl25, Hectd3, Dnajc24, Slc4a1ap, Eif1a, Samd8, Atp5mk,
Mmd, Ldah, Ppp4r3a, Serhl, Ptges3, Actr1b, Mrpl42, Foxred1, Gapdh, Tigd5, Rita1, Ddrgk1, Arhgef18, Gstt3, Zzz3, Ca11, Ddx47, Pggt1b, Dynlt1, Mrps14, Wdr35, Ripk1, Coa8, E2f4, Edem2,
Ubxn6, Ift27, Zfp646, Ndufb7, Tlcd2, Cep162, Strada, Bbc3, Vmp1, Rabep2, Mapkbp1, Malsu1, Naa38, Zmynd12, Ubxn2b, Cdc6, A830005F24Rik, Sik2, Nckap1l, Kcnk12, Sec24a, Ube3c, Rnf141, Cars1, Sprtn,
Atp1a2, Atf4, Irf2bp1, Pno1, Mtf1, Caml, Nfxl1, Hsp90ab1, Tfip11, Ints11, Rhoa, Panx1, Cstf2t, Atg13, Ppid, Gm21985, Slc25a5, Btbd8, Tprg1l, Ercc4, Mtap, Atn1, Zfp397, Ctsd, Calm2,
Ykt6, Tgs1, Myl12b, Pisd, Zscan29, Cdkl3, Dcaf1, Proser1, Eogt, Yipf3, Zfp444, Gars1, Cep63, Ganab, Fetub, Noc4l, Gem, Larp4b, Slc45a4, Slc2a6, Tmem164, Chm, Vamp3, Slc25a20, Spring1,
Limk2, Pbx3, Hif3a, Slc9b1, Imp3, Sec13, Ifrd1, Cwc25, Mpst, Prkcsh, Ifi35, Alg12, Klhdc2, Dguok, Terf2, Gak, Parl, Pole3, Ppp2r3d, Psmg2, Myl4, Ddx19b, Tmem185b, Gemin6, Arf6,
Mrm3, Prrg2, Sack1h, Rsph9, Lax1, Mettl21a, Abcc5, Fbxl12, Afg2a, Naxe, Umps, Dnai3, Plgrkt, Zfyve1, Eef2kmt, Tsc2, Hbs1l, Stat3, Cbfa2t2, Spc25, Sval2, Primpol, Camta1, Eef2, Mtif2,
Pnldc1, Tbc1d14, Brca2, E130116L18Rik, Acsl3, Pitpnb, Mtor, Poldip2, Bag2, Ankra2, Gapvd1, Cfap97, Enpp4, Mpc1, Gtf2h5, Iws1, Txn1, Rwdd4a, Atg4b, Hepacam2, Lrrc41, Zfc3h1, Atg9a, Mims1, Snx16,
Trim32, Pcgf6, Mageh1, Gid4, Mat2a, Prdx6, Dhx9, Aldh16a1, Ergic1, Tmem198, Trp53rkb, Tmem94, Dhx34, Scyl3, Vps26b, Exosc7, Tle2, Zfp267, Cyfip1, Srpk2, Yif1a, Polr2m, Catsper2, Usp31, Matcap1,
Irag2, Dnm1l, Ndufa12, Hnrnpu, Ankrd40, Sh2b3, Rgs7bp, Cdk5, Txnl4b, Zfyve28, Cryzl2, Nectin2, Dhx16, Tsen34, Itfg2, Mrpl35, Wrap53, Selenok, Tmem161a, Cdk11b, Dync1li2, Csnk1a1, Timm50, Ebna1bp2, Mul1,
Hif1an, Wdr45b, Kansl1, Odf2, Tep1, Xkr8, Nol10, Dync2h1, Rnf7, Tstd3, Hpf1, Zcchc8, Cep41, Agpat3, Vta1, Zfp825, Lsm8, Tubgcp4, Pcnx3, Grcc10, Sntb2, Usf3, Rbm12b1, Kif18b, Mkrn2,
Pa2g4, Akr1c12, Ssrp1, Fbxl9, Ablim1, Zfp180, Mrps25, Cnot12, Zfp382, Inpp5b, Lyar, Dusp8, Rnf41, Txnip, Arhgap27, Nudt9, Zfyve26, Tex30, Cbx8, Sac3d1, Mtf2, Fam98b, Smpd3, Rapgef6, Usp5,
Mcph1, Rps2, Sugt1, Rfk, Pde12, Psph, Rpl29, Map3k12, Mlf2, Cox7a2, Map4k5, Rras, Nf1, Ube4a, Brd3, Setd3, Ndufb5, Dctn2, Zfp141, Kin, Snrpd3, Fmo5, Rrm1, Zswim6, Atr,
Rfc5, Sppl2b, 2310022A10Rik, Ahcyl2, Yeats4, Uhmk1, Zfp951, Rexo4, Zfp407, Timmdc1, Pi4ka, Yes1, Gtf2h4, Galnt10, Twf1, Dnajb5, Mmgt1, Mrpl34, Lrrfip2, Ppan, Pus1, Mmut, Dffb, Zkscan14, Tpm3,
Serp1, Ptp4a2, Arsk, Pkn2, Opa3, Cyb5d1, Skic3, Tm9sf1, Ccdc39, Retreg3, Dnajc30, Trpt1, Pnkd, Rpl15, Rab18, Vav2, Calu, D8Ertd738e, Clec16a, Cramp1, Alad, Sgsm2, Kmt2a, Banf1, Ogfrl1,
Isca1, Ube2g2, Taf12, Or8b12, Dcaf8, Lztr1, Paxbp1, Zmym6, Rpsa, Pogz, Zbtb41, Senp1, Nek4, Cdk2, Amer1, Triap1, Rpl36, Rpl7a, Nvl, Zik1, G3bp2, Wdr18, Mmachc, Airim, Utp4,
Mtmr4, Selplg, Uros, Zfp715, Snx27, Cpeb2, Faap24, Idh3a, Ptbp3, Zfp456, Tinf2, Bzw1, Creb1, Cinp, Gm28041, Zfp51, Disp2, Emc8, G6pc3, Parvg, Cdiptos, Kcnh6, Lyrm2, Timeless, Slc35e1,
Zfp426, Rpl17, Idh3b, Rnaset2a, Slc39a9, Wdr90, Btbd2, Nup58, Pias2, Mboat7, Yipf5, Tpcn2, Cggbp1, Golga7, Nubp2, Etfa, Atp6v0c, Ccz1, Pacs2, Braf, Patz1, Sgms1, Zfp936, Exoc8, Osgepl1,
Sphk2, Zfp524, Acbd6, Lcmt1, Dnajc1, Opa1, Ccng2, Eif2a, Smarcal1, Mrps22, Spg11, Washc1, Ngrn, Phf7, Dok2, Dennd4b, Msh2, Phlpp1, Golga5, Entr1, Ncbp2as2, Snapc1, Zfp160, Csnk1d, Timm23,
Dpcd, Dop1b, Cyth2, Il10, Bola2, Msantd2, Ube2q1, Trappc6b, Brap, Rps21, Egf, Mpi, Slc75a1, Fastkd5, Trnt1, Hinfp, Lmnb2, Sesn2, Pot1a, Nt5dc1, Tcf3, Vrk3, Slc25a46, Atp6v1a, Dnajb11,
Cpne4, Nmnat1, Pdpk1, Hsbp1, Kdm5c, Mrm2, Cklf, Degs1, Timm44, Leprot, Uvrag, Eif2b4, Eeig2, Slc38a12, Cwc15, Pinx1, Rad54b, Thumpd1, Vps72, Asb8, Gprin1, Zfp942, Fam149b, Champ1, Tdg,
Tpgs1, Prss27, Atox1, Zfp324, Upf2, Cacng2, Oser1, Higd1a, Rbm17, Prr3, Ip6k1, Pkn3, Pkm, Mfsd8, Whrn, Atosa, Dph1, Rpl28, Borcs7, Zscan12, Ell2, Gm12258, Slc30a9, Eif6, Smad4,
Uggt2, Commd4, Sra1, Morn1, Armcx5, Gabarapl1, Letmd1, Arpc4, Canx, Stt3b, Tor4a, Ywhag, Gatc, Chaf1a, Ppp1r16b, Fam161b, Cfap46, Prelid3b, Sgo2, Gm27021, Orc2, Tpr, Parp11, Dcaf13, Pcnp,
Creld1, Cbx7, Agpat4, Zfp13, Castor2, Mrps31, Ift46, Wdr19, Fbxw5, Prdm9, Mettl18, Isyna1, Ptges3l, Pex13, Samm50, Odr4, Ppp2r5a, Tmem109, Mrps35, Rrp36, Diaph1, Was, Sirt6, Rara, Cebpzos,
Osbpl11, Kdg4, Taf5l, Invs, Trim26, Pcm1, Myo15b, Cpox, Dcun1d1, Trmo, Trappc1, Cs, Coro2b, Nme7, Mtx3, Prim1, Zrsr2, Gpatch2l, Mrps18a, Ptpn6, Snrnp48, Ints4, Bet1l, Fth1, Smc6,
Cerkl, Spout1, Rpl12, Gmfb, Tbxas1, Coa5, Cep164, Mapk6, Zfp597, Zmiz2, Zfp709, Ccnq, Timm13, Aktip, Mospd3, Ppig, Mrpl15, Bicd1, Rdh5, B4galnt2, Trip13, Med24, Zfp438, Cyb5r4, Lmna,
Knop1, Ttpal, Uqcrq, Zfp687, Utp15, Nccrp1, Eif2b1, Lypla2, Nol11, Ttc9c, Tmem43, Atp13a3, Dusp1, Irak1, Zpbp, Rab11a, Ciao2a, Hspa8, Xrn1, Dr1, Pidd1, Trmu, Zfp65, Slc17a5, Mbd2,
Skap2, Taf5, Grap, Lyrm4, Kmt5a, Dhx37, Arhgef12, Nuf2, Ttll1, Acadm, Mms22l, Btg3, Ubox5, Plscr1, Nono, Ppp1r14b, Trim30a, Mitd1, Nktr, Dpy19l4, Rps15a, Cmss1, Zc3h6, Arfrp1, Blzf1,
Grin1, Fbxw17, Tfam, Pfdn1, Pabpc4, Ropn1l, Ttc19, Eme1, Tbp, Ncoa2, Spopl, Mrpl50, Mak16, Pbdc1, Mettl23, Cdc45, Wdr11, Zfp945, Sos1, Snx12, Ercc1, 2210016L21Rik, Morf4l1, Paqr5, Tbc1d15,
Tpx2, Hoxa4, Iars1, Kctd5, Bin3, Tbccd1, Ubr7, Txlng, Hpgds, Vps33b, Cnep1r1, Ap5m1, Ipo8, Gprasp1, Cip2a, Rbm48, Oplah, 4933427D14Rik, Rarg, Zfp27, Cfap126, Mppe1, Pex6, Slc35e2, Htr5a,
Rad54l, Mrpl20, Hjurp, Cisd2, Ripk4, Mat2b, Tyms, Fam91a1, Zfyve19, Supt5, Zfp148, Ccdc116, Trip11, Mrpl52, Colgalt1, Frs3, Gid8, Cst3, Lyset, Pmpca, Mpg, Tecpr1, Rsad1, Tmtc3, Eef1b2,
Gmpr2, Psmd14, Zfp189, Ifrd2, Ccp110, Slc9a8, Lekr1, Zfp451, Abcc3, Gfm1, Ccdc191, Prr14l, Bpgm, E2f3, Leng8, Cxxc1, Kdm4d, Ndufa7, Pimreg, Rsl1, Mon2, Klhl12, Gnat2, Ankrd12, Amdhd2,
Arhgap4, Kars1, Mcat, Mpz, Efl1, Hipk1, Gar1, Cpsf7, Rcor3, Srl, Ddx31, Tram2, Gm20517, Gramd2a, Txnrd1, Aste1, Mdc1, Reps1, Gm26920, Skp2, Ssbp3, Slc33a1, Rpl35a, Med20, Mcpt4,
Fes, Csnk1g2, Ap4e1, Arid1a, Gmip, Gmps, Gm20715, Zfp62, Rps15, Six6, Washc4, Ralgapa1, Bclaf3, Ufc1, Ppif, Eif1ad, Arhgef7, Gemin8, Sys1, Zfp213, Fbxw2, Pcbp1, Glra2, B3galt1, Slc35a2,
Rragc, Tubgcp3, Xrcc4, Eif2b3, Gskip, Minpp1, Wdr48, Prdm4, Eif4e, Hmgb1, Syndig1l, Rps23, Sh2b1, Wars2, Rab1a, Heca, Pim2, Zfp523, Tcta, St7l, Erlec1, E2f7, Mosmo, Mrpl41, Serbp1,
Sema4b, Itpkb, Poc1a, Mpzl3, Pigm, Ppp1r10, Zwilch, Rhobtb1, AB124611, Maml3, Cenpx, Cnot6l, Gdi2, Smg7, Tpm4, Naa30, Sharpin, Mtmr2, Phf1, Fbxo48, Qki, Gnptg, Ppp1r11, Pnkp, Twnk,
Selenoh, Rpf2, Noct, Zfp768, Phf20l1, Tubgcp2, Pbrm1, Nkapd1, Zfp760, Commd1b, Myo10, U2af1, Ints1, Ccnl2, Dcdc2b, Srsf1, Ppp1r35, Fancm, Drap1, Arid5a, Prepl, Rnase4, Stau1, Hhex, Pfkfb4,
Rnf149, Tvp23b, Klhl15, Ptcd2, Clec5a, Slc25a3, Ccnb2, Cox5b-ps, Ndufv1, Hilpda, Rabgap1, Zzef1, Phkg2, Nsun3, Fam110a, Cyp4f13, Npc1, Phb2, Dusp12, Prkab1, Cd300c2, Rac1, Fam151b, Gan, Cdk8,
Rbis, Prelid2, Large2, Klhdc4, Fbxo45, Mtres1, Hmgb2, Nagk, Fcer1g, Ophn1, Phc2, Srrm3, Nt5m, Mxi1, Mvb12a, Arpc1a, Zfp61, Bcorl1, Ift54, Bnip1, Gas2, Dapk3, Rad51b, Atp5f1a, Tbk1,
Alyref, Zfp963, Dnaja2, Adat1, Mad1l1, Krcc1, Mtpap, Bcl2l13, Rad51ap1, Rex1bd, Exoc4, Polr2d, Lamtor1, Napg, Pcna, Ece2, Ecsit, Tnrc6c, Cmtr2, Agpat1, Polr3gl, Rab6a, Eif5b, Fam76b, Pycr3,
Wbp11, Tecpr2, Polr1d, Ncbp2, Tpp2, Srrd, Ing2, Frmd6, Hypk, Wdr5b, Cwc27, Il7r, Cnot11, Ubn2, Sec11a, Dnase1l3, Napa, Pard6a, Rplp0, Malt1, Scaf8, Usp35, Atp13a2, Lsm7, Hspd1,
Prpf19, Lnx2, Lsm3, Ighmbp2, Scaf1, Map2k5, Aco2, Ttc41, Zfp623, Eif2s2, Rbks, Dtymk, AU041133, Man2c1, Anapc16, Akap1, Ttc9b, Lacc1, Polr3a, Tbc1d13, Mta3, Tnni2, Myg1, Lrrc8d, Uevld,
Fdxr, Zfp974, Clasp1, Garre1, Mcm2, Mideas, Psmd13, Paip2, Rffl, Coq4, Lamtor2, Zkscan1, Pip4k2c, Stk25, Pik3r2, Mief1, Rpl41, Dohh, Lcp2, Atad1, Topaz1, Caap1, Ggt1, Yipf2, Casp6,
Cacng3, Iqgap3, Tlcd3a, Ptk2b, Tent2, Exoc6b, Qpctl, Fzd7, Aamp, Mon1a, Srsf2, Cdc123, Eif4b, Zbtb9, Cit, Epg5, Asxl1, Ift43, Dnaja3, Ddx39a, Trim3, Pafah1b1, Vps4b, Yju2b, Vma12,
Srp68, Kctd2, Smim3, Smarcc2, Nfatc2ip, Ptdss1, Pclo, Sp4, Scfd1, Akap10, Cgas, Rb1cc1, Piezo1, Blvra, Wdr44, Ermp1, Hnrnph1, Prkacb, Sbno2, Smim26, Ppp3r1, Phkb, Slx4ip, Rpl24, Manbal,
Chfr, Zfp800, Rps8, Itgal, Ep400, Rpap1, Rps28, Cacfd1, Gne, Uqcc3, Ncln, Vdac1, Mtr, Nup107, Mgat4a, Elp5, Coq9, Aff1, Jmjd7, Pdia6, Gps2, Fnta, Exosc9, Pnn, Btaf1,
Noc3l, Taf1c, Isca2, Ccdc15, Gemin7, Hmgcr, Cdk19, Nsun4, Hnrnpk, Crybg2, Osbpl1a, Gtf3c5, Zfp251, Lonp2, Mrps2, Efemp2, Catspere2, Akap13, Mob4, Nbdy, Gpr108, Tmem186, Setx, Zfp777, Stag1,
Ubqln2, Dnajc17, Pet100, Dclre1b, Tfe3, Git2, Vopp1, Ppard, Mllt11, Cdk5rap1, Tasp1, Spty2d1, Topors, Cnot7, Efcab11, Pfdn6, Nat8f4, Slc35d1, Bop1, Spaca1, Arf4, Flywch1, Dlgap4, Ubxn10, Sde2,
Snx25, Evi2b, P2rx4, Slc38a6, Mcm3ap, Znhit2, Cd48, Picalm, Kctd21, Ano7, Pten, Eftud2, Gm27029, Mrpl12, Cdc37l1, Vcf1, Tefm, Cox6b1, Rrp1, Gba2, Tut1, Borcs6, Ptpn18, Mvk, Hddc3,
Snx30, Coro1c, Fndc11, Elk4, Aggf1, Apeh, Phtf1, Tmed9, Cops7b, Depdc1b, Taf1b, Thada, Ssr3, Stat5b, Mtmr9, Zfp661, Hnrnpab, Chchd6, Emc9, Smcr8, Tnrc6b, Szrd1, Gba1, Gtf3c6, Zkscan5,
Sar1b, Ecd, Usp28, Surf4, Agap3, Rae1, Gm28539, Rfx3, Ubr4, Zfp120, Zfp960, Pabir1, Bdp1, Zfp319, Zmat5, Mipep, Mkrn1, Prkdc, Ddx54, Mlkl, Gas7, Ralgapb, Rnaseh1, Tmx2, R3hdm4,
Unk, Otud4, Pou2f2, Trim13, Ssr2, Apba3, Gsta3, Dld, Mlx, Rabif, Gabpb2, Rab4b, Banp, Adck2, Epb41l2, Ippk, Dbt, Phtf2, Naa20, Dtd2, Rbm8a, Tamm41, Osbpl5, Tcea1, Ccdc51,
Tomm6, Polr2j, Cttn, Prdm15, Tmem237, AU040320, Coa7, Cntnap5a, Taf3, Pnpla6, Zmat2, Kcnb1, Il17ra, Btf3, Cyb561a3, Ppm1d, Ccdc92b, Surf2, Zfp292, Hrob, Hpca, Gbe1, Atp8b4, Mrpl17, Sp2,
Aldoa, Hdlbp, Lhx3, Frat1, Smap2, Ptbp2, Fgfrl1, Nt5c3, Atxn2l, Hspa13, Nadsyn1, Nom1, Eif3m, Eml6, Alkbh6, Cenpt, Ubc, Ccdc138, Tomm70a, Tmem11, Dock4, Cog3, Twf2, Amacr, Zfp959,
Pank2, Slc72a1, Zfp386, Purb, Ufl1, Cpsf1, Mdn1, Herc4, Arid3b, Inpp5k, Vwc2l, Slx4, Txndc9, Hcfc1, Nip7, Nudt6, Nabp1, Tmem131, Ift70a2, Kdm1a, Tcf19, Gtf2ird2, Eny2, Aup1, 1810010H24Rik,
Ube2z, Nfe2l1, Psme3, Gm3625, Kcns2, Usp36, Prdm2, Brox, Uqcc5, Qrsl1, Erp44, Pogk, Cimap2, Klhdc10, Ccdc174, Arl13b, Surf6, Zfp874a, Pja1, Poc5, Cnot9, Bud13, Gdf9, Mars1, Armc8,
Mrps12, Pnisr, Zdhhc12, Pla2g5, Sp1, Arpc2, Meis3, Carhsp1, Ube2v2, Prkce, Trim52, Uaca, Trp53inp2, Chchd1, Rprd1a, Phf5a, Phip, Rnf215, Wfdc3, Rps6, Lrrc47, Zfp946, Jarid2, Gm20449, Mfap1a,
Rala, Nxt1, Arl15, Ccl27a, Spag4, Ttc12, Arc, Rnf31, Utp11, Arf3, Hmg20a, Prss36, Eif3d, Atp6v1f, Mcm3, Nelfb, Tpm1, Ferry3, Nras, Uba52, Emsy, Ctif, Sergef, Hacl1, Lta4h,
Lamc1, Fcsk, Polr3h, Gclm, Actr1a, Gfpt1, Szt2, Uba7, Ccdc88b, Iqcg, Rhot2, Gm10941, Mplkip, Sec23b, Aimp2, Ube2h, C6, Pigc, Calr3, Tmbim4, Uqcr10, Emc1, Tma16, Ttf2, Recql5,
Zfp944, Fau, Sec31a, Sucla2, Kcnab2, Snx11, Synpr, Sh3bgrl3, Impdh2, Hsd17b4, Gtf2a2, Zfp994, Rfc2, Mrps17, Dbr1, Pole4, Fam133b, Cep57, Rbm22, Smpd1, Six1, Nlrp1a, Lrrc8a, Incenp, Psd,
Mau2, Slc61a1, Psenen, Ralbp1, Amn1, Psd4, Scnm1, Zfp839, Gm5617, Prkar1a, Abhd18, Srsf11, Mad2l1, Mex3a, Xab2, Zbtb3, Ublcp1, Rnps1, Cfap97d1, Gpatch11, Snd1, Cdca3, Ift122, Tbcd, 2410002F23Rik,
Fitm2, Galk2, Zfp157, Slc35h1, Dnajc2, Smap1, Emc4, Ubr1, Plekhg2, 3110001I22Rik, Il31ra, Rmnd5b, Smim12, Smchd1, Disp1, Noazfp, Tmem167, Bivm, Tsr3, Ripk3, Suco, Mospd2, Snap29, Vezt, Nap1l4,
Ccdc25, Bloc1s2, Dhrs11, Aars1, Klf11, Pes1, Sdhb, Psmd11, Cyb5b, Snrnp27, Psmc3, Dhdh, Gnb2, Dnttip2, Rdh11, Cdc37, Lrrc59, Cbr4, Rtl8b, Skp1, Purg, Dad1, Ttc14, Cox16, Tnfrsf26,
Fam20b, Gm20458, Trmt5, 5530400C23Rik, Hnrnpd, Acad9, Deptor, Tmco1, Zdhhc6, Gins1, Os9, Eya3, Ncapg, Vps13b, Gtpbp8, Dnajc5, Rwdd1, Clta, Slc60a2b, Usp32, Pfkfb1, Osbpl2, Ift38, Ciao1, Ccnt1,
Ptpa, Rpia, Pgk1, Pigh, Rpf1, Barhl1, Pxylp1, Ubl4a, Tmem154, Glcci1, Dnai7, Commd5, Gpalpp1, Polrmt, Rdh13, Arcn1, Mfsd1, Copg2, Nfya, Larp7, Tyw5, Sfr1, Slc36a1, Rps11, Ube2g1,
Tdp1, Pafah1b3, Macroh2a1, Mad2l1bp, Zfp689, Lipe, Nudt21, Eif2ak3, 4930469K13Rik, Bms1, Med12, Jkamp, Ppp1r16a, Nelfe, Nprl2, Naglu, Pou2f1, Nus1, Htr1a, Lmbrd2, Chpf2, Clk2, Harbi1, Galnt2, Rgs12,
Atp5mc1, Elavl1, Timm17a, Irgq, Ap1b1, Mtg2, Tmem50a, Cfap410, Mien1, Ppie, Pwwp2a, Rab8a, Zfp26, Lair1, Tmem234, Fbxw8, Frg1, Bcap31, Ahsa1, Ociad1, Dhps, Elmod2, Neurod4, E2f8, Bub1b,
Vps37b, Exoc7, Sepsecs, Orai3, Zfp563, Zfp143, Rab13, Ap2a1, Scamp2, Ahi1, Psme2, Golph3, Camk1, Cdkn2aip, Azin1, Asb3, Sh3bp5l, Kdm4c, Snrpa, Etf1, Ndufa1, Gsx1, Cdk9, Tsn, Slbp,
Mynn, Rab2a, Otud7b, Cep55, Pum2, Arhgap25, Synj1, Tpk1, Fbxo38, Gin1, Slc30a7, Acp2, Klhl6, Slc22a1, Rab5a, Nck1, Hcls1, Cyth4, Col11a2, Cox6a1, Ddx19a, Ska1, Hmgxb3, Il6ra, Trmt11,
Zfp316, Mblac2, Emg1, Gm10778, Lpar5, Aaas, R3hcc1l, Il11ra1, Coq6, Trpc4ap, Hhatl, Rph3a, Gm5113, Sf3a2, Alg8, Bbs12, Psmb1, Copb2, Amz2, Fastkd1, Gm20661, Scaper, Nat9, Ufd1, Fgr,
Recql, Rps25, Ogdhl, Zkscan8, Riok3, Utp3, Lrrc51, Polr3d, Tedc1, Phax, Tmem161b, Rpl11, Ggcx, Vcf2, Pdf, Drc8, Pla2g6, Gm9958, Cntrob, Ipo13, Clns1a, Sec61a1, Abcc10, Hbp1, Fam53a,
Rbmx2, Tmem230, Neil1, Osbp, Rwdd2a, Bace1, Coil, U2af1l4, Dvl3, Gm10720, Ppcs, Yme1l1, Mex3d, Dtx3l, Gas2l1, Wdfy2, Stk36, Zfp354c, Rubcn, Serac1, Derpc, Grk4, Rps4x, Herc2, Ppp1r12c,
Ccdc57, Zfp84, Thap11, Txndc5, Pax5, Herpud2, Cox18, Gatad1, Rps17, Nol6, Chtf8, Fancb, Calm3, Stk4, Kdm7a, Alg1, Mgst3, Morc2a, Bola1, Pot1b, Xpo5, Ranbp1, Lin54, Alg11, Retsat,
Zbtb11, Ckap2l, Orc3, Czib, Rtn4ip1, Ppp1r1b, Zscan26, Bcs1l, Tmem223, Ak9, Rps18, Elp1, Ing1, Atpsckmt, Mtrf1l, Ift81, Zfp865, Lmnb1, Nup133, Inafm1, Dalrd3, Atxn10, Prpf3, Ilf3, Tbkbp1,
Txnl1, Appl2, Rnf10, Mdm4, Ppp2r2d, Tst, Eef1e1, Trmt61a, Mfap1b, Zfp219, Dennd1b, Poglut2, Tmbim6, Babam1, Gfm2, Zfp169, Mkrn3, Mrpl47, Abcb6, Mroh1, Zfp988, Ksr1, Cep97, Rin3, Rpl31,
Spag9, Chmp6, Srek1ip1, Impa2, Tmem62, Fbxo11, Map10, Wdr38, Tasor2, Fam120a, Lcmt2, Rccd1, Smarca4, Ssr4, Jtb, Tor1aip1, Vkorc1, Kmo, Srsf7, Cldn22, Rrp15, Hscb, Dcaf10, Pik3ca, Unc79,
Odad1, Sorcs1, Ciz1, Smarcd1, Rmdn3, Herc6, Arsa, Dvl2, Pigb, Mybbp1a, Prmt3, Fbxw4, Seh1l, Gorasp2, Gpn3, Pold1, Gtf2h1, Ift140, Cdk20, Dnaaf19, Mrpl55, Jak1, Vamp1, Pdcd5, Ficd,
Tra2a, Ndufs2, Txndc11, Cd300lf, Nosip, Hspa4, Chordc1, Nat2, Mapda, Unc13d, Zfp518a, Rcor1, Stradb, Nol12, Csnk2b, Srsf9, Dennd1c, Inip, Oxld1, Dxo, Atat1, Hus1b, Sfpq, Dnai2, Rusf1,
Spint1, Ctr9, Zfp511, Snapc4, Atxn2, Zfp605, Slc39a11, Trdmt1, Mtbp, Ncbp1, 2310057M21Rik, Cep104, Dnaaf5, Eif3f, Heatr6, Psme4, Sptlc2, Nipsnap2, Kpna3, Axdnd1, Rbm34, Adpgk, Eif4e2, Gm5141, Rps26,
Tmem101, Cartpt, Setmar, R3hdm2, Rnf216, Fiz1, Spcs2, Zc3h11a, Unc80, Timm10b, Psme3ip1, Ccdc134, Rnf44, Zfp933, Ndor1, Lsg1, Csf2rb, Mrpl30, Ddx10, Ankhd1, Atp5po, Gopc, Tor1b, Hrh1, Ca3,
Tfb2m, Eif2s3x, Trim11, Smim10l1, Nbeal2, Ppp1r7, Dsg2, Aurkaip1, Nars1, Taf13, Wdr83, Gabpa, Sfi1, Rspry1, Btg1, Polr2k, Pask, Gcsh, Stam2, Khnyn, Nup37, Rasal2, Ampd2, Gys1, St3gal2,
Slc7a5, Wdr1, Ascc1, Fcf1, Gm19684, Pop1, Zfp566, Prkar1b, Uhrf2, Zfp235, Clint1, Slc2a9, Edrf1, Endov, H2ac7, Pdcd10, Lck, Blcap, Zbtb21, Mrrf, Il15, Atf1, Exoc1, Fam168b, Prpf39,
Kif2c, Cluh, Celf6, Mgme1, Rps16, Galnt4, Gins4, Fbxw7, Marchf4, Nefm, Cnbd2, Flad1, Tex10, Rplp2, Mdh2, Gk5, Cmtr1, Syt14, Polr2a, Trpm7, Zranb3, Rps12, Cradd, Dpp9, Atg2b,
Tedc2, Nup43, Sec11c, Dnah1, Dnajc7, Sumo1, Gm10717, Elp2, Tubd1, Gm20441, Pkn1, Bloc1s6, Tmem165, Mef2a, Fam168a, Wdr5, Pate2, Ccdc146, Sirt1, Polq, Kat7, Ddx55, Fam174a, Swi5, Pank3,
Fam120c, Hax1, Nxf1, Mbnl1, Brd7, Map3k11, Spsb3, Anks3, Ankrd13c, Lrrc24, Kalrn, Glt8d1, Cox5b, Ncoa4, Ilrun, Inhca, Srprb, Nat8f1, Kifc5b, Zbtb7a, Dzank1, Gpsm3, Smc4, Rfc4, Asb15,
Ark2n, Gen1, Tcf4, Psmc1, Naa15, Tsnax, Men1, Rgs9bp, Crem, Wwp2, Chchd3, Zeb2, Trim39, Dnm2, Or51f23, Rpl18a, Gpr137, Ccdc73, Azi2, Zdhhc24, Dnajc25, Ttf1, Tmem143, Umad1, Gpt2,
Ube3b, Crtc1, Gripap1, Dnpep, Zcchc9, Myl6b, Eif1ad19, Cimip3, Sik1, Orc4, Brwd1, Tmem256, Ezh2, Fbxo8, Zfp688, Naa16, Rcc1, Ywhae, Atg101, Zfp367, Mknk1, Ogg1, Baz1a, Ube2m, Agl,
Csrnp2, Urm1, Sptlc1, Uqcrc2, Trim16, Fermt3, Slc37a3, Sem1, Dap3, Pdss1, Reln, Wac, Sft2d2, Ccdc47, Thoc3, Rgp1, Cdk5rap3, Gla, Zfp36l2, Kat5, Gpc1, Gm10384, Syp, Sf3b4, Myo19,
Yipf6, Ucn, Gle1, Dhodh, Tnf, Zfp949, Taf6l, Prpf38b, Tmem64, Gstz1, Anapc15, Aarsd1, Mllt1, Kti12, Sf3b3, Ankrd17, Pgam5, Lnpep, Grhpr, Hnrnpf, Cdk7, B3gat3, Rraga, Otud3, Oaf,
R3hdm1, Ccm2, Zfp105, Ncbp3, Donson, Trav13-2, Gorasp1, Fuz, Syf2, C2cd3, Slain2, Tapbp, Whr1, Ankrd16, Drc3, Ubl3, Chd2, Dtwd2, Crk, Synrg, Bank1, Urb1, Zfp60, Eea1, Lin7c,
Gm7008, Drg2, Mettl4, Tbl3, Bcr, Mfsd6l, Ric8a, Rbbp9, Relb, Grpel1, Wrap73, Peli1, Dcaf11, Mpzl1, Zng1, Lst1, Scamp4, Fbxl14, Diaph3, Bet1, Cct4, Med8, Mdm2, Zscan21, Tab3,
Gga1, Fancg, Snx18, Nthl1, Nmnat3, Marchf5, Fcor, Tmem69, Polr3g, Tbc1d7
